# Paclitaxel

Organism: Rattus norvegicus
Source: miEAA, SM2miR mature

microRNAs (5):
rno-miR-15b-5p, rno-miR-192-5p, rno-miR-140-5p, rno-miR-377-3p, rno-miR-217-5p
